# Brachydactyly-arterial hypertension syndrome ORPHA:1276

Organism: Homo sapiens
Source: Enrichr library Orphanet Augmented 2021
Set type: genes associated with a disease
Resource: http://www.orphadata.org/

Genes (101):
- A2M (alpha-2-macroglobulin)
- ABCA8 (ATP binding cassette subfamily A member 8)
- ADAMTS5 (ADAM metallopeptidase with thrombospondin type 1 motif 5)
- ADAMTS9 (ADAM metallopeptidase with thrombospondin type 1 motif 9)
- ADGRL4 (adhesion G protein-coupled receptor L4)
- ANGPTL1 (angiopoietin like 1)
- ANGPTL2 (angiopoietin like 2)
- BGN (biglycan)
- BICC1 (BicC family RNA binding protein 1)
- BNC2 (basonuclin zinc finger protein 2)
- CACNA2D1 (calcium voltage-gated channel auxiliary subunit alpha2delta 1)
- CALD1 (caldesmon 1)
- CDH11 (cadherin 11)
- CDH5 (cadherin 5)
- COL14A1 (collagen type XIV alpha 1 chain)
- COL15A1 (collagen type XV alpha 1 chain)
- COL1A2 (collagen type I alpha 2 chain)
- COL3A1 (collagen type III alpha 1 chain)
- COL4A1 (collagen type IV alpha 1 chain)
- COL4A2 (collagen type IV alpha 2 chain)
- DCN (decorin)
- DDR2 (discoidin domain receptor tyrosine kinase 2)
- DENND5B (DENN domain containing 5B)
- DMD (dystrophin)
- EDIL3 (EGF like and discoidin domains 3)
- EDNRA (endothelin receptor type A)
- EDNRB (endothelin receptor type B)
- FAM13C (family with sequence similarity 13 member C)
- FAT4 (FAT atypical cadherin 4)
- FBLN1 (fibulin 1)
- FBN1 (fibrillin 1)
- FBXL7 (F-box and leucine rich repeat protein 7)
- FREM1 (FRAS1 related extracellular matrix 1)
- FRZB (frizzled related protein)
- FSTL1 (follistatin like 1)
- GJA1 (gap junction protein alpha 1)
- GUCY1A2 (guanylate cyclase 1 soluble subunit alpha 2)
- ITGA1 (integrin subunit alpha 1)
- ITSN1 (intersectin 1)
- KALRN (kalirin RhoGEF kinase)
- KCNT2 (potassium sodium-activated channel subfamily T member 2)
- KDR (kinase insert domain receptor)
- LAMA2 (laminin subunit alpha 2)
- LAMA4 (laminin subunit alpha 4)
- LDB2 (LIM domain binding 2)
- LIFR (LIF receptor subunit alpha)
- LIMCH1 (LIM and calponin homology domains 1)
- LUM (lumican)
- MPDZ (multiple PDZ domain crumbs cell polarity complex component)
- MSRB3 (methionine sulfoxide reductase B3)
- MYOCD (myocardin)
- NES (nestin)
- NID2 (nidogen 2)
- PABPC5 (poly(A) binding protein cytoplasmic 5)
- PAPPA (pappalysin 1)
- PARD3B (par-3 family cell polarity regulator beta)
- PBX1 (PBX homeobox 1)
- PCDH17 (protocadherin 17)
- PCSK1 (proprotein convertase subtilisin/kexin type 1)
- PDE10A (phosphodiesterase 10A)
- PDE1A (phosphodiesterase 1A)
- PDE1C (phosphodiesterase 1C)
- PDE3A (phosphodiesterase 3A)
- PDGFRA (platelet derived growth factor receptor alpha)
- PDGFRB (platelet derived growth factor receptor beta)
- PIEZO2 (piezo type mechanosensitive ion channel component 2)
- PKDCC (protein kinase domain containing, cytoplasmic)
- PLSCR4 (phospholipid scramblase 4)
- POSTN (periostin)
- PPARGC1A (PPARG coactivator 1 alpha)
- PREX2 (phosphatidylinositol-3,4,5-trisphosphate dependent Rac exchange factor 2)
- PRKG1 (protein kinase cGMP-dependent 1)
- PROS1 (protein S)
- PTPRB (protein tyrosine phosphatase receptor type B)
- PTPRD (protein tyrosine phosphatase receptor type D)
- PTPRM (protein tyrosine phosphatase receptor type M)
- RBMS3 (RNA binding motif single stranded interacting protein 3)
- RGS5 (regulator of G protein signaling 5)
- RHOBTB1 (Rho related BTB domain containing 1)
- RHOJ (ras homolog family member J)
- RNF150 (ring finger protein 150)
- RSPO3 (R-spondin 3)
- RUNX1T1 (RUNX1 partner transcriptional co-repressor 1)
- SEMA6D (semaphorin 6D)
- SGCD (sarcoglycan delta)
- SGIP1 (SH3GL interacting endocytic adaptor 1)
- SLCO1C1 (solute carrier organic anion transporter family member 1C1)
- SLIT3 (slit guidance ligand 3)
- SORBS1 (sorbin and SH3 domain containing 1)
- SORBS2 (sorbin and SH3 domain containing 2)
- SULF1 (sulfatase 1)
- SVEP1 (sushi, von Willebrand factor type A, EGF and pentraxin domain containing 1)
- SYNM (synemin)
- TCIM (transcriptional and immune response regulator)
- TEK (TEK receptor tyrosine kinase)
- THSD7A (thrombospondin type 1 domain containing 7A)
- TMEM47 (transmembrane protein 47)
- TPM1 (tropomyosin 1)
- TTC28 (tetratricopeptide repeat domain 28)
- ZNF423 (zinc finger protein 423)
- ZNF521 (zinc finger protein 521)
